# pigment cell precursor differentiation

Organism: Danio rerio
Source: Gene Ontology annotations
Aspect: biological process
Evidence codes: IMP mutant phenotype

The process in which a relatively unspecialized cell acquires specialized features of a pigment cell precursor.

Genes annotated directly (1):
- ltk (leukocyte receptor tyrosine kinase): acts upstream of or within, IMP PMID:36878908

Identifier: GO:0048824
Synonyms: chromatophore precursor differentiation
Parent terms: is a cell differentiation
